# LOW HDL-CHOLESTEROL LEVELS

Organism: Homo sapiens
Source: Enrichr library GWAS Catalog 2025
Set type: genes mapped to variants associated with a trait
Resource: https://www.ebi.ac.uk/gwas

Genes (9):
- ALDH1A2 (aldehyde dehydrogenase 1 family member A2)
- APOA5 (apolipoprotein A5)
- CETP (cholesteryl ester transfer protein)
- HERPUD1 (homocysteine inducible ER protein with ubiquitin like domain 1)
- OAS1 (2'-5'-oligoadenylate synthetase 1)
- OAS2 (2'-5'-oligoadenylate synthetase 2)
- OAS3 (2'-5'-oligoadenylate synthetase 3)
- PTPN11 (protein tyrosine phosphatase non-receptor type 11)
- RPH3A (rabphilin 3A)
